# negative regulation of synaptic plasticity

Organism: Canis lupus familiaris
Source: Gene Ontology annotations
Aspect: biological process
Evidence codes: IEA electronic annotation

A process that decreases synaptic plasticity, the ability of synapses to change as circumstances require. They may alter function, such as increasing or decreasing their sensitivity, or they may increase or decrease in actual numbers.

Genes annotated directly (2):
- UNC13C (unc-13 homolog C): involved in, IEA
- GRID1 (glutamate ionotropic receptor delta type subunit 1): involved in, IEA

Identifier: GO:0031914
Synonyms: down regulation of synaptic plasticity; down-regulation of synaptic plasticity; downregulation of synaptic plasticity
Parent terms: is a regulation of synaptic plasticity
